Gene list: GEMIN5
Species: Homo sapiens
Database: Harmonizome dataset Pathway Commons Protein-Protein Interactions
Description: gem (nuclear organelle) associated protein 5. This gene encodes a WD repeat protein that is a component of the survival of motor neurons (SMN) complex. The SMN complex plays a critical role in mRNA splicing through the assembly of spliceosomal small nuclear ribonucleoproteins (snRNPs), and may also mediate the assembly and transport of other classes of ribonucleoproteins. The encoded protein is the snRNA-binding component of the SMN complex. Dysregulation of this gene may play a role in alternative mRNA splicing and tumor cell motility. Alternatively spliced transcript variants encoding multiple isoforms have been observed for this gene. [provided by RefSeq, Nov 2011] (NCBI Entrez Gene Database, 25929)
Link: http://www.ncbi.nlm.nih.gov/gene/25929
Set type: interacting protein
Association: protein-protein associations from low-throughput or high-throughput protein-protein interaction data
Measurement: association by data aggregation

Genes (1341):
ALKBH5, RPL14, KRT2, POLR3D, LRRC59, YWHAG, RANGAP1, GANAB, NUP54, TRAP1, HSPA7, GTF2B, ELFN1, YBX1, RBM14, GOLGA2, H2AC6, NMT1, KCNAB1, SDHA, DDX55, SNRPA, AKAP8, HSPA6, FLNB,
THUMPD1, FLNA, LIG3, SNRPB, SGPL1, WWOX, PHB1, H2AZ1, PLEC, AIMP1, TMED2, NUDT16, NSRP1, RPL4, CBFB, MED12L, ASF1A, ADD1, ILF2, HPSE, AJAP1, POLD1, NUFIP2, SLTM, EGFR,
RFC3, EIF3F, NUP88, MYL6, NFIL3, EIF3K, MAP4K4, DDB2, PRPF19, PSMB1, WDFY3, FERMT3, DDX3Y, MAP3K5, RPL38, LRPPRC, RPS24, SRPRA, CENPV, EFTUD2, SH3RF1, DNAH1, RNPS1, TBK1, NUP58,
POLR1C, MARK4, DDX27, TPR, SF3B5, PIM1, PDLIM4, DKC1, MCM2, ZFR, GVINP1, FHOD1, TNK2, DNAH8, SNX19, CNBP, AHNAK2, RPL27A, EZR, PSMA6, PLA2G4A, PRKAR1B, MDN1, H3-3A, PSMD13,
MYO18A, MYBBP1A, XKRX, ERP44, PSMC1, ABCD3, POLG, GTF2I, LARS1, DDX47, TCP1, RCC1, TSN, RAE1, YWHAE, HIRA, PABPC4, AP2B1, SERPINB12, IMPDH2, POLR2C, MPG, NUP133, FRMD6, DLAT,
KRT10, SAFB2, LUC7L2, PDS5B, HMGB2, NUP43, MCM5, MRPS27, LUZP1, HOXB5, SPTAN1, RPS6KA3, MAP3K7, TRMT61B, MYC, TAF2, DDX46, USP7, ABCF1, RANBP9, RPS19, EIF2S2, PSMD1, GEMIN6, PLOD2,
PRKCSH, SRSF1, RALGAPA1, TUBB4B, PRDX1, STK33, RPL13, METTL1, RAG1, BUB1, CACNA1G, NPM1, SMYD4, TRPM1, RPS23, PRPF3, ME2, EEF1E1, PSMD3, GSK3B, QARS, MUC3A, MRPL40, SIK2, BRD10,
JUP, KRT6B, RAN, UTRN, POLR1A, NOLC1, RANBP2, DPM1, APEX1, POP5, SMURF2, NPLOC4, CALR, SYMPK, PTK2B, LGALS1, DDX24, HSPA9, SERPINH1, WDR6, ZZEF1, KRT8, MPO, ABRA, EPPK1,
DHX8, WIPF1, BYSL, LSG1, FEN1, ATXN2L, NUP210, EP400, DIS3, KMT2A, NUP107, CELF2, HSPA8, HDAC6, NOP9, CAMK2D, PRKAB2, RPS27L, RPS16, SF3A3, HDLBP, SLC1A3, SMTN, ZNF703, HNRNPK,
ZNF326, XRN2, RPS4X, RPL36A, DUSP15, THRAP3, NSUN2, POLRMT, RPRD2, SF3B1, MYO1D, MEX3C, SACK1H, SF3B3, RPL30, PNO1, KRT73, ULK3, RRP1B, ATP6V1D, DHX15, RARS1, DYNLL1, NUDT21, BCLAF1,
RIMS2, NOB1, MCTP2, TRA2B, RPL7A, DNAJC10, PRKAA2, NME2, MIDEAS, AP2M1, ATIC, PALD1, PRR11, RPL22, FAF2, CHAF1B, SNRNP70, KIAA0319, CPSF3, KRT4, KTN1, RPS8, RARS2, USP10, TGS1,
KPNB1, TARDBP, ALDH3A2, DHX9, BPTF, TOP1, DYNC1LI2, RPL23, PRPF31, EIF3L, DDX39B, DHX38, MCM4, RPLP2, NQO2, FUS, RPLP1, DLST, SNRNP40, PSMC2, ERH, PSMB4, ZC2HC1A, H2BC17, CSNK2A1,
YBX3, MED1, LOX, PGD, RFX7, MARK2, SMARCAL1, CAMK1D, S100A10, SCAF11, PCBP1, TTN, DHRS2, EIF5B, ADAMTS20, NELFCD, THBS1, CKAP4, PSMD11, BICRA, ZC3H11A, LIMA1, STK3, MRPS35, CCDC88C,
CLTC, RSL1D1, FXR1, DARS1, TUBB3, FGFBP1, KALRN, CPT1A, LARP1, DDX42, AUH, PPIA, RPL32, NOP56, KHSRP, HNRNPA3, ARHGEF2, TMED10, H1-10, RUNX2, IPO7, ASCC2, RUVBL2, EIF4B, DHX58,
GTF2E1, TIAL1, HK1, SYNE1, PDPK1, PSMC3, BUD31, UTP14A, HNRNPF, PECR, RPL11, FBL, SRP9, ADD3, PDF, NOP14, RTCA, HADHA, FAM117B, LSM1, HEBP1, MTHFD1, ATP5F1B, TJP1, CCT7,
MAP1B, RPS27, GUF1, UQCRFS1, RPL3, PPP1R10, KRT80, SEPTIN2, DACT1, SRSF7, NUSAP1, DHX30, DDX18, ARFGAP1, HNRNPD, COL8A1, CDC26, SLIRP, SRSF9, CTR9, STK4, POLR2I, SEC11C, CCT4, LBX2,
PSMC6, AZI2, ATM, ST6GALNAC6, FUBP1, SRP14, PRKACA, RPL19, PNN, TOP2A, EXOSC7, PYCR3, SMARCA4, RPL8, CDV3, SEPTIN9, FER, ATP5PO, PPIP5K2, SMC4, TSLIG3A, ERI1, UBA1, EIF2S1, GRWD1,
SHMT2, MCM6, HNRNPL, IRS4, EIF4EBP1, HNRNPH1, CDC5L, LDHA, SUPT4H1, PRRC2A, KRT14, RPS20, GSK3A, C19orf53, SLC25A5, TAF15, DHX37, SMARCC1, GAR1, ABCA9, RPL10A, BRWD1, PRRC2C, ACOT8, SRSF6,
RBM15, PSMA3, MCM3, RPS12, H1-1, ANXA1, RPL35, PES1, MRPS28, NUP37, SPATS2L, SYNCRIP, RBM17, USP9X, ZC3HAV1, CRYBG1, SPATA31H1, CCT2, PLK1, POLR3C, H2BC14, ABCA1, EPB41, RPS3, HNRNPR,
MARS1, HNRNPM, RBM3, VCP, CPSF1, MICU1, CFAP91, RPL18A, FUBP3, TUBB, MAPK14, TMPRSS11A, TRMT2A, NOP2, FN1, AP2A1, RAVER1, HNRNPA2B1, GRB7, MATR3, AURKA, ACTL6A, TMEM109, ZCCHC3, ARID4B,
G3BP1, RPL13A, MAST4, LSM14A, YARS2, POLR3A, ZBTB18, PCNA, CCT3, GOLGB1, PLRG1, TNFRSF18, NOA1, MRPS18B, AGPAT1, TMEM214, H1-3, SRPK1, TJP2, SMC2, CCT5, DDB1, KLB, FAM120A, NAV3,
DDX6, POLR2H, HNRNPUL2, SSB, RPL27, LCN12, ABT1, PPA2, CDK2AP1, RTRAF, MOGS, API5, SUPT5H, LIMS1, UFL1, LARP1B, CSDE1, RPL12, BMI1, PABPN1, RBM27, ZCCHC8, RAMAC, TUBA1B, RRBP1,
PTRH2, RPL26L1, RBFA, TSR1, NPC1L1, NAA38, TRIM25, SRSF11, DUS3L, ANLN, STAU1, AQR, EIF3M, ATP5F1A, ALB, NUP98, DECR1, SGO2, HADHB, SMC1A, CAVIN3, HSPA1L, MSH6, CDC42EP1, KRT17,
ATP5F1C, GPKOW, MARCKSL1, RPS26, MTDH, KRT18, ATAD3A, POLDIP3, POM121, MYH9, RPS28, HDAC1, MGME1, EEF1G, MRPL48, XPO1, DECR2, LSM6, RPS14, H1-2, MAGI1, ARFGEF2, PFDN2, PRKAG1, ASAH1,
COPB2, SRP54, TFG, MRPL9, RFC4, MET, NASP, SF3B4, CSTF1, PRKCA, HEXIM1, ZC3H4, HSPA1B, RAD50, ATP2A2, EIF3H, GTF2E2, H1-4, RUNX1, PFKP, RPL23A, SUPV3L1, NME4, DSG1, ZRANB2,
CUL3, EIF3I, EIF3C, EIF3G, XRCC1, MRPS2, PSMA2, GNL3, DPY30, MARK3, QKI, ARRB1, LMNA, COL17A1, DCD, EML4, MAP3K11, NAT10, CHD3, FASTKD1, LSM3, TENM2, FASTKD2, NCAPD3, KIF2A,
MRTFA, NCBP2, MAP3K1, TP53BP1, GAPDH, SIPA1L3, SF1, MRPS16, PDIA4, CCT6A, NUP160, RPS3A, CHD6, NUP50, NUP155, ESF1, RFC1, GCN1, EIF2S3, SCAF4, PRG4, RBM26, G3BP2, POLR2E, FBXO6,
SUCLG1, H2AC4, ITGAL, PML, CSTF3, RBM19, LIN28B, UBTF, TFPI, LSM4, ACOX1, NARS2, AKAP1, PRKCD, PTCD1, POLR2A, HNRNPUL1, HRNR, NOP53, MAPK8, HCFC2, SACS, SMC3, CLEC11A, TOX4,
MRM1, ILF3, MRPS23, RFC2, ZC3H15, OPHN1, PEG10, DDX1, KRT15, EIF4G3, ADNP, ERBIN, LSM2, ZNF787, SNRPG, HKDC1, RPSA, CHMP2A, TMEM131L, ARG1, RTCB, IL16, RPS13, FASN, DDX20,
TUBB6, MRPL12, ENO1, DIRAS2, GTPBP10, MCF2L2, SRSF5, EEF1A1P5, CSNK2B, EXOSC6, CALD1, AGBL1, KRT6A, GEMIN4, SHE, EIF3B, RBFOX2, CC2D1A, GPRC5A, RAD21, LAD1, PRKAA1, TOE1, RPP38, SNRPD1,
ELAVL1, HSP90AB1, PRP4K, CNOT11, MLEC, WDR77, SIK3, DNAJC9, KRT1, EIF3A, NPR1, KCTD12, CSE1L, MARCKS, CEP55, MTRF1, YWHAZ, SEC31B, RRS1, PDHA2, EWSR1, RPL37A, RPL24, TEX2, HMGB1,
FAR1, RPL35A, RPS6KA1, ACTN4, SPTBN1, AAAS, DENND3, TARS2, MATN4, TRABD2A, U2AF1, H1-0, CAD, GPR158, CDC42, SART1, LGALS7B, CAMK2G, OTUD4, NELFA, DIS3L2, EEF2, AIMP2, PBXIP1, CLPB,
RPS2, SRSF2, MRPS11, LMNB1, RPL37, DTYMK, RPS10, CCDC86, XPOT, PSPC1, SNRPC, CLNS1A, SF3A2, DST, RPL18, NUP42, CLSTN1, MAP4, HNRNPAB, MSH2, SNU13, XYLT1, LIN7C, GEMIN2, ETV6,
ACTC1, TIA1, SRPRB, CCDC124, RPLP0, NME1, PHF6, ECPAS, CYP2U1, ALPK3, PLOD1, U2SURP, CWF19L1, U2AF2, SETX, SNRPA1, RPS6, RPS5, MRPS14, CCT8, RASAL3, SNRPB2, BCAS2, MAP1A, CAND1,
JUN, HNRNPA1, NOP16, ZC3H18, ALYREF, ASF1B, RPA2, ZC3H7B, GRSF1, RECQL, CAPRIN1, KRT7, CMYA5, HSD17B4, MPHOSPH10, ETV3, CRYZ, CFL1, SNRPD2, EIF4A1, EIF4G1, EIF2AK2, TXN, MRPL11, DHX57,
CFAP410, THOC2, ANXA2, DDX17, HACD3, POP1, FMNL1, PPP1CA, POLR1G, CCAR1, NELFB, IQGAP1, MYCBP2, NUP214, PHF5A, RBBP4, FBXO22, KHDRBS1, UBL4A, TGM3, LGALS3BP, YTHDF2, PATZ1, SFPQ, LYZ,
ATP5PB, PPL, VARS2, CCNT1, PREX2, RPL7, TSLIG2, MRPS7, CSNK1A1, DYNC1H1, SQSTM1, MFHAS1, IL1B, ZNF354B, LDHB, GTF3C4, XRCC5, NCOR2, MRE11, RBM39, RO60, TRMT61A, NUMA1, PRMT5, TPP1,
PUS7L, SQOR, AIFM1, CPSF2, PKP3, RPL6, KRT5, PNPLA6, EEF1D, IMP3, FARP1, TRAK1, LARP4, RPL10, ACACB, MAGEB10, HSPA4, AHNAK, YBEY, CTNND1, RPN2, MELK, PUS1, LAMB2, PTCD3,
P4HB, KRT77, DDX3X, EMG1, TECR, CSTF2, PRPF6, BCAP31, HNRNPC, RPN1, DDRGK1, NCOR1, LUC7L, SND1, MTHFD1L, RPS9, PARN, COPB1, MSI2, PRKAB1, PARP1, ASCC3, DSP, NOC4L, TNR,
IKBKE, MUC5AC, DARS2, LSM14B, SBNO2, SHANK2, STRAP, LUC7L3, ZNF586, PPP2R3B, DYNC1I2, SREK1, IFI16, KIF20B, RPS21, HNRNPH3, PRMT1, PKM, H4C6, KRT9, DHX16, PHF20, IARS1, EXOSC10, LGR4,
SLC3A2, RBBP7, SUMO1, TRMT6, EIF3D, USP48, EPC1, STK10, PSMC5, SUMO2, RPS29, EPRS1, RPL5, PSMD2, MIB1, RPS15A, CHLSN, POP4, PEG3, KANK2, NARS1, CCM2L, NUP62, RNASEH1, AP4B1,
RBM12, CROCC, NPTX2, GTPBP4, RPS15, HS2ST1, PRPF4, XRCC6, ZBTB40, FMR1, RPS7, ACOT9, OBSCN, NAP1L1, POLR2B, LONP1, PSMC4, MAP1S, IGF2BP1, RUVBL1, YAF2, PUF60, RBM42, PTBP3, DDX56,
EPB41L1, CKAP5, ITGB4, TMED9, TRIM29, GFPT1, NXF1, EIF3E, CCDC59, NIP7, CTBP1, EPB41L2, NUP153, RPS4Y2, RBM10, TUBA1C, FLII, UTP3, ZFP91, TUFM, RPL21, EXOSC4, KRT19, RPS11, COPA,
PTBP1, MRPS31, GYS1, KRT16, HOXA10, KRT13, EXOSC5, TP53, SAMD9L, TNIK, PLEKHH1, MVP, SLC25A10, LRRC47, TPH1, DENND6B, PPIL4, HNF4A, HSPD1, RRM1, UBA52, COLGALT1, NUP35, ZNF541, CSF1,
SUCLG2, MTREX, CNOT4, NAIP, DDR1, SSBP1, HARS2, NELFE, CDK5RAP2, CTNNB1, CNTN5, TANK, PIGK, RPL26, HSPH1, C1QBP, ANP32A, PADI2, RAB11FIP5, PRKCI, ATP5PD, ACLY, BAHCC1, HSPB1, PABPC1,
EXOSC1, SNRNP200, PNKP, PUS7, LRP1B, SRSF4, C4A, NOMO2, TBKBP1, STXBP3, XAB2, KCNG3, AGRN, RBM22, LARP4B, FRMPD4, SEH1L, MAP2K4, BMP2K, USP39, DDOST, KRT78, H3-4, MRPS34, PCBP2,
NONO, TBL2, SRSF3, PRPF8, CPSF7, SURF4, AURKB, KCNAB2, ZNF740, PATL1, PDHB, PSMA7, EIF4E, PIP4K2A, NOC3L, CELF1, HEXIM2, NUCLEOLIN, NFATC2IP, MRPL14, S100A8, AAK1, TNK1, UBAP2L, PKN1,
EEA1, PSMD12, RNMT, SERBP1, TDG, MAP7D1, RPL15, CUL5, ATP5F1D, QPCTL, HSDL2, SMARCA5, DDX5, CNP, HARS1, TNPO1, IK, RBMX, MAX, SDAD1, TRMT112, CAMKK2, S100A9, RPS6KA6, CAT,
SUPT16H, NUP188, FIP1L1, AIRE, RPL31, AGK, MRPS9, POLD2, EIF4ENIF1, IGF2BP3, CALCOCO2, DBR1, PSMA4, RPS4Y1, ZNF106, DYNC1LI1, CPSF6, KIF12, SOX15, NUP205, NRDC, DNAJC13, PRKAG2, IDS, GTPBP1,
SPR, TUBA4A, SRRT, SDF4, RRP12, LSM7, SUB1, DDX23, RPL17, FZR1, APOB, RACK1, USP36, BUD23, SF3A1, GAK, HNRNPA0, DDX54, SMN2, HSPA5, FLG2, IMMT, DYNLRB1, A1CF, H1-5,
MRPS12, DDX50, EEF1B2, ARID5B, SMU1, COPE, BARD1, DDX21, FZD10, HTATSF1, GTF3C1, SNRPE, HSP90AA1, MRPS18C, MRGBP, CSMD2, HSP90B1, NUP93, MARK1, HMGB3, INSM1, UHRF1, FANCM, HSPA2, DSC1,
TSLIG3B, SLC25A3, UPF1, GSN, IGF2BP2, TFB2M, PSMD4, TRIM28, NUAK1, RPA3, TNS2, SNRPF, UBC, DAP3, RPP30, ISY1, NUP85, SIRT7, SYK, RFC5, DDX51, POLD3, CIRBP, KPNA2, CHCHD1,
FOSL2, HNRNPLL, RPS6KA4, EHHADH, DNAJB12, SF3B2, RXRB, ASPH, PRKDC, DAZAP1, CDK3, EIF4H, PITX2, MTFMT, COBLL1, DIP2B, TFAM, RPS17, CEP170, KLF10, ABCB1, RPS25, TRRAP, HNRNPDL, HNRNPU,
GABRR1, CAVIN1, SMC6, RPA1, AIFM2, ACACA, ZFHX3, DRG1, CYBA, YWHAQ, FOXC2, PKN2, YTHDF3, RPS18, KARS1, SNRPD3
